GO term: MIS12/MIND type complex
Species: Candida dubliniensis CD36
Database: Gene Ontology annotations
Description: A multiprotein kinetochore subcomplex that binds to centromeric chromatin and forms part of the outer kinetochore. It helps to recruit outer kinetochore subunits that will bind to microtubules. In humans, it consists of MIS12, DSN1, NSL1 and PMF1.
Identifier: GO:0000444
Synonyms: MIND complex
Parent terms: is a outer kinetochore
Aspect: cellular component
Evidence codes: IEA electronic annotation

Genes annotated directly (1):
- CD36_01010 (uncharacterized protein): part of, IEA
